Organism: Rattus norvegicus
Source: Gene Ontology annotations
Aspect: biological process
Evidence codes: IDA direct assay; IEA electronic annotation; IEP expression pattern; ISO sequence orthology; ISS sequence or structural similarity

Genes annotated directly (12):
- Ager (advanced glycosylation end product-specific receptor): involved in, IEP PMID:23529231
- Ahr (aryl hydrocarbon receptor): involved in, IDA PMID:12193573
- Atraid (all-trans retinoic acid-induced differentiation factor): involved in, ISO
- Bcl2 (BCL2, apoptosis regulator): acts upstream of or within, ISO
- Eif2ak2 (eukaryotic translation initiation factor 2-alpha kinase 2): involved in, ISS; ISO
- Gdpd2 (glycerophosphodiester phosphodiesterase domain containing 2): involved in, ISO
- Grem1 (gremlin 1, DAN family BMP antagonist): involved in, ISO
- Mn1 (MN1 proto-oncogene, transcriptional regulator): involved in, IEA; ISO
- Nell1 (neural EGFL like 1): involved in, ISS; ISO
- Plxnb1 (plexin B1): involved in, IEA; ISO
- Sfrp1 (secreted frizzled-related protein 1): acts upstream of or within, ISO | involved in, ISO
- Smad3 (SMAD family member 3): involved in, IEA; ISO

GO term: negative regulation of osteoblast proliferation
Any process that stops, prevents or reduces the rate or extent of osteoblast proliferation.
Identifier: GO:0033689
Synonyms: down regulation of osteoblast proliferation; down-regulation of osteoblast proliferation; downregulation of osteoblast proliferation
Parent terms: is a negative regulation of cell population proliferation; is a regulation of osteoblast proliferation
Regulates: negatively regulates osteoblast proliferation
